Organism: Sus scrofa
Source: Gene Ontology annotations
Aspect: biological process
Evidence codes: IEA electronic annotation

Genes annotated directly: involved in, IEA (9):
ADAM10 ARHGAP39 DLG5 DVL1 ITGA3 LAMA5 NRP1 SPTBN2 WASF2

Further genes annotated to more specific terms (52):
CTNND2, NLGN3, CDC42, EPHB1, MYO9A, ACTE1, DBNL, CRK, NTNG2, ACTL8, NRXN1, SRCIN1, A0A287A4G3, TANC2, SHISA7, INA, NEFL, CRKL, C1QL2, MPP2, DOCK10, LRRC4, EZR, NLGN1, MUSK,
INSYN1, C1QL3, FNTA, TREM2, ACTB, TMEM108, NEFH, WNT7A, ZNF365, EPHB3, GPHN, DLG1, LRP4, CNKSR2, SYNGAP1, NRXN3, ACTBL2, CADM1, CDH2, DLG2, RAC3, LHFPL4, CHRNB1, PRICKLE1, CHRNA7,
CNTNAP1, SHANK1

GO term: postsynapse organization
A process that is carried out at the cellular level which results in the assembly, arrangement of constituent parts, or disassembly of a postsynapse.
Identifier: GO:0099173
Synonyms: postsynapse development; postsynapse organisation
Parent terms: is a cellular component organization; part of synapse organization
Child terms with annotated genes: postsynaptic membrane organization (11); dendritic spine organization (10); postsynapse assembly (12); postsynaptic specialization organization (23); postsynaptic cytoskeleton organization (12)
